microRNA set: GO0042476 odontogenesis
Species: Mus musculus
Database: miEAA, miRWalk GO mature

microRNAs (12):
mmu-miR-30a-5p, mmu-miR-758-3p, mmu-miR-9-5p, mmu-miR-20a-5p, mmu-miR-106b-5p, mmu-miR-340-5p, mmu-miR-503-5p, mmu-miR-15a-5p, mmu-miR-181a-5p, mmu-miR-124-3p, mmu-miR-17-5p, mmu-miR-425-5p
